# Metacarpophalangeal joint contracture

Organism: Homo sapiens
Source: Human Phenotype Ontology gene annotations

A chronic loss of joint motion in metacarpophalangeal joints due to structural changes in muscle, tendons, ligaments, or skin that prevents normal movement.

Genes with this phenotype in their diseases (5):
- MYL11 (myosin light chain 11): arthrogryposis, distal, type 1C (OMIM:619110, 2/15)
- ASXL1 (ASXL transcriptional regulator 1): Bohring-Opitz syndrome (ORPHA:97297, occasional)
- RNF13 (ring finger protein 13): RNF13-related severe early-onset epileptic encephalopathy (ORPHA:544503, occasional)
- FLNA (filamin A): Frontometaphyseal dysplasia (ORPHA:1826, frequent)
- MAP3K7 (mitogen-activated protein kinase kinase kinase 7): Frontometaphyseal dysplasia (ORPHA:1826, frequent)

Identifier: HP:0006070
Synonyms: Metacarpal/phalangeal joint contractures
Parent terms: is a Abnormal metacarpophalangeal joint morphology
